Organism: Homo sapiens
Source: Harmonizome dataset GO Biological Process Annotations 2015
Set type: biological process

Genes (92):
GABRA5, ANO7, SLC26A7, SLC26A4, CLCN4, GABRA6, SLC12A6, CLNS1A, GABRP, NMUR2, ANO9, SLC26A6, CLIC6, GABRG1, CLCA1, GABRA3, GABRR3, SLC12A1, GABRB2, SLC12A9, CLCN1, SLC4A10, SLC26A8, BEST2, SLC4A1,
CLCN6, BEST1, CLCNKA, GABRA2, GLRA1, BSND, ANO6, GLRA4, SLC4A2, CLCC1, SLC12A5, FXYD1, SLC26A1, GLRA3, CFTR, GABRA1, CLIC2, SLC26A9, GABRQ, BEST4, GLRA2, GABRR1, GABRR2, CLIC1, TSPO,
FXYD3, CLCN3, BEST3, TTYH2, CLCA4, CLCN2, SLC12A3, NMUR1, ANO1, WNK4, GABRG2, CLCNKB, TTYH1, ANO8, SLC26A3, TTYH3, GABRG3, CLCN5, GABRE, PCYOX1, CLIC4, GLRB, GABRB3, APOL1, CLCA2,
GABRD, SLC12A7, SLC1A4, SLC12A2, ANO4, SLC12A4, GABRA4, SLC4A3, ANO10, ANO5, P2RY4, CLCN7, P2RY6, CLIC3, CLIC5, GABRB1, ANO2

Gene list: chloride transport
The directed movement of chloride into, out of or within a cell, or between cells, by means of some agent such as a transporter or pore. (Gene Ontology, GO_0006821)
Link: http://amigo.geneontology.org/amigo/term/GO:0006821
